Organism: Homo sapiens
Source: miEAA, NPInter precursor

microRNAs (2):
hsa-mir-107 hsa-mir-6838

microRNA set: AC018633.4
